Organism: Mus musculus
Source: Mouse Genome Informatics, Mammalian Phenotype annotations of single-gene genotypes

Genes whose perturbation gives this phenotype (20):
- Actn4 (actinin alpha 4): Actn4<tm1Mrpk>/Actn4<tm1Mrpk> PMID:12782671
- Adck5 (aarF domain containing kinase 5): Adck5<tm1.1(KOMP)Vlcg>/Adck5<tm1.1(KOMP)Vlcg>
- Agpat1 (1-acylglycerol-3-phosphate O-acyltransferase 1): Agpat1<tm1.1(KOMP)Vlcg>/Agpat1<+>
- Bbs10 (Bardet-Biedl syndrome 10): Bbs10<tm1.2Vmar>/Bbs10<tm1.2Vmar> PMID:26273430
- Col4a1 (collagen, type IV, alpha 1): Col4a1<deltaex40>/Col4a1<+> PMID:16598045
- Gramd1c (GRAM domain containing 1C): Gramd1c<tm1b(KOMP)Wtsi>/Gramd1c<tm1b(KOMP)Wtsi>
- Gstk1 (glutathione S-transferase kappa 1): Gstk1<tm1Pgb>/Gstk1<tm1Pgb> PMID:21826057
- Klk14 (kallikrein related-peptidase 14): Klk14<tm1.1(KOMP)Vlcg>/Klk14<tm1.1(KOMP)Vlcg>
- Lcn2 (lipocalin 2): Lcn2<tm1b(KOMP)Wtsi>/Lcn2<tm1b(KOMP)Wtsi>
- Mafb (MAF bZIP transcription factor B): Mafb<em1Staka>/Mafb<em1Staka> PMID:30369533
- Mas1 (MAS1 proto-oncogene, G protein-coupled receptor): Mas1<tm1Bdr>/Mas1<tm1Bdr> PMID:19262461
- Nek7 (NIMA (never in mitosis gene a)-related expressed kinase 7): Nek7<tm1b(EUCOMM)Hmgu>/Nek7<+>
- Poc1a (POC1 centriolar protein A): Poc1a<tm1.1(KOMP)Mbp>/Poc1a<+>
- Rtn3 (reticulon 3): Rtn3<tm1Yanr>/Rtn3<tm1Yanr> PMID:35596061
- Scamp5 (secretory carrier membrane protein 5): Scamp5<tm1.1(KOMP)Vlcg>/Scamp5<+>
- Stk36 (serine/threonine kinase 36): Stk36<em1(IMPC)J>/Stk36<+>
- Syce1 (synaptonemal complex central element protein 1): Syce1<tm1b(KOMP)Wtsi>/Syce1<tm1b(KOMP)Wtsi>
- Tpcn1 (two pore channel 1): Tpcn1<tm1.1(KOMP)Vlcg>/Tpcn1<tm1.1(KOMP)Vlcg>
- Vezt (vezatin, adherens junctions transmembrane protein): Vezt<tm1b(EUCOMM)Hmgu>/Vezt<+>
- Vsig4 (V-set and immunoglobulin domain containing 4): Vsig4<tm1b(EUCOMM)Hmgu>/Vsig4<tm1b(EUCOMM)Hmgu>; Vsig4<tm1b(EUCOMM)Hmgu>/Y

Phenotype: increased urine microalbumin level
greater than the normal amount of microalbumin in the urine
Identifier: MP:0002959
Synonyms: increased microalbumin excretion; microalbuminuria
Parent terms: is a increased urine protein level
